E2F8 (E2F transcription factor 8) (part 1 of 4)
Homo sapiens, TFLink, small- and large-scale evidence

Targets (14494):
C2orf42 IDI1 GPC4 KANK2 FAM78A CNOT10 RILPL1 MRPL27 RNF212B ARSD METRNL SCAF1 SEPTIN3 ZNF514 KLHL5 MTAP TREML2 CHRM3 SMPD1 MKLN1 SLBP COXFA4L3 TMED3 TRA2B PLXNC1
DIPK1A TEX22 CPOX NDUFV3 PCNA CLSPN PCDH19 ZNF703 SASH1 POLR2B DCAF5 ING4 SRGN DDIT4 PSD4 MOB3C EXOSC1 NDUFC2-KCTD14 KLHL24 TDG NUBP2 MALSU1 AP4E1 KLHL27 TMEM165
CHST11 GMEB2 CA12 TRIM31 CDCA3 TBC1D8B PRR11 ZNF234 LRFN1 ANP32A RFX7 RAD1 TWNK STAT4 EHMT2 ZSCAN22 EHBP1 DNAJC11 ESRP1 IGSF5 PAK5 TUBGCP3 ANGEL2 TP73 LHX6
YY1AP1 BBS9 KAT6B H2AC7 GNE BRCA1 RPS6KL1 RAB27B SLC22A31 SAE1 EPM2A ASPHD2 OTUB2 LDHD ADAM11 KARS1 ATP6V0C APCDD1 IFT38 ZCRB1 PRDM10 NDUFV1 MLYCD MLNR ATP5IF1
TBCA SENP7 SLC4A7 TRIM22 CALHM3 LEMD3 SFPQ XPO6 WHAMM VAC14 STOX2 LETMD1 INSM1 H2BC17 ADGRL1 CYP4V2 PDE6B RNF146 KLK2 PPP4R2 GLIPR1L2 ISL2 XPO1 PRKAB1 STOML1
SYCP3 GTPBP6 PORCN POLQ PHF3 C11orf98 GON7 ATP6AP1L QPCTL TAP1 TRIO TRANK1 NFKBIZ INS-IGF2 STIL ABCB4 CLDN5 DUSP19 CARINH STX10 EXTL2 SLU7 RDM1 PNN RBPJ
RNF13 ABCA2 TCEAL4 LRPPRC SLC29A3 EFTUD2 DHRS12 ZNF532 SLC51A EXOC6B PPARG MRPS30 FAM151B KCNS3 PPP2R5B ATMIN MLKL SNX27 MAP6D1 CCDC90B TOMM22 NHERF2 TUBB3 CHRNB4 MYLIP
ZNF142 NLRP3 ASNSD1 TPBG IKBKE IGHG2 HTR7 SESN2 KIAA2013 RBBP4 CD80 AZU1 PRR12 RAVER2 TUBA1B TSFM TGFBR3L GCH1 GLRX HLA-DQA1 FBXL15 AARS1 AIRE COL26A1 ISYNA1
BRAF ZC3H7B SAR1B TGDS FBXW5 BTN3A1 SENP1 ZNF443 SLC35A2 CRADD ARHGAP33 PEX7 DUSP16 GSK3B MMP20 TRPM3 ABI2 RPS26 TIGD6 KIF15 DMTN HSDL1 GDPD5 ADD1 CLEC4A
KLHL20 ACADM ARVCF RHOJ SLC15A1 PPP2R1B SMAD4 HOMER1 PITX2 REST FAM124B SLAMF1 PDZD11 PMS2 GJC3 CEBPB ZNF568 AIRIM DCAF8 SPATA24 SLCO3A1 SVEP1 ANGPTL2 DECR1 GORASP2
CIP2A EXOC5 CHRNA6 KCNMB4 AKAP7 PPP1R17 MYL5 PIGK ERC1 MAP2 HEY1 SCRT2 EXTL1 ARPP21 RBM6 UBAP2 FAM241A MELTF PTCH1 SNX7 STXBP1 MMP17 CNNM2 TUBA4B MRPL16
TOMM5 TMPRSS2 IGHE BACE2 RASGRP1 POLR1H MINDY3 ZUP1 APOLD1 DENND1B GLUL HSPBP1 NXT2 GNAT2 RUVBL1 DOHH KIAA1614 HEYL SPSB3 RPL29 NSRP1 HSF1 COMMD6 L3MBTL2 PSMB8
COL18A1 SCN1B SNX12 ARL6IP4 SRSF6 GTF2E1 ZDHHC4 ARHGEF26 DGCR6L ECT2 SUSD6 ZNF268 NANS PHTF2 RAB40B SFR1 FYN B9D2 GAREM1 MLLT11 ZSCAN21 ERMP1 DHRSX ERG28 THOC1
SPAG6 PENK RUFY4 GRIN3A ZNF101 NCBP2L NEGR1 CX3CL1 PPDPFL HOATZ RNF169 CEP76 RAB2A HNRNPD LILRB5 ERICH1 TRMT9B NARF TSC22D3 CIB2 UBQLN1 RFT1 A1BG MRPS14 EPHB4
ADAP2 CKLF TCN2 ADSS1 PIGO ELOVL3 ZNF765 STXBP3 USE1 EFHD2 TMEM169 SMARCA2 XAB2 PGM2L1 PKD2 HOXC4 VAMP2 TBCK LIME1 CHRNA1 TMEM181 INPP5A MCM10 OAF TIGAR
ABL2 LRRC40 CD40 RIIAD1 OPLAH MFSD11 QRICH1 ILF3 FAM120AOS CNOT8 FERMT3 PCDHGB6 ZBTB49 LRRC3 UNC119 SRRM3 BOK SLC75A1 PTGFRN RLF C8orf44 EIF6 AP2A1 HECTD2 OR4X1
CHN2 GALNT11 GARS1 RMND5B SLC26A9 RNF167 CCL22 ZNF311 ARHGEF16 CARD6 WRAP73 CPLANE1 PTGR2 SMIM15 GTF2B ANAPC10 NDUFB4 PDK3 ANKRD30BL GPR160 UPB1 THNSL1 RPP21 RFFL C1orf21
CFAP298 PABPN1 GLRX2 KISS1R SNX24 BCL2A1 XKRX CCNE1 CTSC SPTBN1 AIFM1 HEBP2 CENPA RGS6 CETN2 ZNF30 PRSS36 NFX1 RPL19 MEIS2 LRP5 PRUNE2 C3 COL6A1 WRAP53
TRAPPC3 ST6GAL1 LRWD1 RBX1 NPTX2 ST8SIA1 BST2 MARK2 NIM1K COPG2 CHCHD6 RGS17 OAZ2 ZNF783 GATA3 TNFRSF11A PRICKLE1 MOCOS NPC1 KIF3C SREBF1 SPTLC2 NCBP1 CP C1orf35
MAP4K3 HBG1 CD101 RFXAP MICAL3 CDK1 AGBL4 DOT1L CCP110 LAS1L PBX3 KIF11 ZNF428 ADI1 AGTPBP1 FASTKD3 APOA1 PCTP GDPD1 PYURF DIS3 RTF2 TGFBRAP1 DNAAF19 POP4
EMC3 CLN8 MACROH2A1 TK1 RNF180 DENND2B MTCL1 PTRH1 KCNAB2 EOLA2 SYT14 GPR85 PALM2AKAP2 CIPC NAA15 FAIM ZNF76 IRAG2 NUP43 ZNF106 ECRG4 IPCEF1 ARIH2OS PRMT2IP IL1R1
PANK4 KAT2A LIG1 OGFOD1 GALNT6 NLRX1 P2RY2 ZNF148 CDPF1 STXBP6 UBA5 STXBP5L CCNJ HIF1A GSKIP SGO2 KANSL1 PTGES3L PANK3 CAMK1G RAPGEFL1 TOB1 CNOT6 RCC1L LRCH4
GASK1B SLC47A2 PC AP1M1 TIMM50 ING1 PCGF1 SH3YL1 CRK JOSD2 LZTFL1 C16orf96 CKM MPRIP WDR46 PDCD2L MCTP2 VGLL3 TRAJ10 FES ANKRD50 NAT14 PIK3AP1 NAGK ATP6V0E2
NACA2 ARMCX3 MDM4 TNFRSF10B RBKS CIAO1 HYPK RPS15 KCTD20 RIPK2 DLST VCPKMT OSBPL9 UBR7 CTH ANKAR LRP1 CD109 ODAD1 SLC35A1 DUSP10 CEACAM1 HMGB2 DAZL GRB2
INTS11 FOXA2 FAM241B SLC9A2 GLMP MYH9 MAPKAPK5 TWSG1 CD248 HEMGN ZCCHC14 ZNF362 CFAP97 PDLIM5 SRSF7 RECK TMEM130 TRAPPC2B SLC23A1 CHEK2 HYI BCCIP RUSF1 P2RY14 PNMA8B
DCUN1D3 MEIS3 NKIRAS2 BRMS1L NIN PHF1 AP2M1 MAP2K3 MKRN1 ADCY6 IL5RA ATXN3 HEBP1 DENND4C RLIM SEMA4B SH3GLB2 PPIL4 ZNF385A CCDC169 PLK1 FAABTP LONP2 CREBBP FAM216A
SKP2 C5orf24 SGCE KCNQ3 KCNK1 PTPN9 PROM2 P3H3 TXNDC15 RPAP1 MECP2 REV1 S100A10 TMCC1 RWDD3 TMED8 PPP1R9B EN1 STX2 NR3C2 CIMAP3 NUDT21 SYDE2 RPS6KA3 PKN1
TKTL1 POC1B PTGES2 CCNC DHFR2 HSD11B2 HK2 C12orf60 C3orf38 SRRM2 ACAD10 SPART GADD45B UCN2 NFU1 DMC1 EVPLL RPS27L SUSD1 NUTF2 STC1 ZNRD2 PELI1 WHRN ATF6
DUSP26 PLEKHF2 CREBRF TLCD1 ADGRA1 ZFX TSPAN1 AFF1 VPREB3 GABARAPL1 PCBP2 PPIL6 SRC MPDU1 EEF1AKMT3 RABL2B ZSCAN23 SLC35D4 WDR45 CEMIP2 LMAN1L MAX SSX2IP APBB1 AKR1E2
ROM1 RPS18 CD79B ZNF557 MYO3B ADM2 INTS6 MYL7 TLR9 TRMT10B CADM1 ZNF133 HOXA1 GRK2 PDCD2 LDHA PSMA5 TOP2A MAPK15 SLC4A3 GLO1 MAMLD1 TXNDC16 EVA1B GPR137C
LETM2 MFRP PLP2 G3BP2 MRPL19 MLLT10 MAP3K8 XYLT2 ASB13 HNRNPLL ZNF266 TMEM80 GLI1 AP1G1 EPHA1 NUBPL CFAP73 IGLV3-19 RGS9 KCNJ3 DYNLT3 ZNF454 MAVS SAXO2 PSMC5
ARPC4 POFUT3 SOCS3 MANBA CLDN19 ZNF318 PACSIN3 MPHOSPH6 TMEM217 FBLN7 PPCS HEXIM2 BRI3BP MAP4K4 SLC67A1 ZNF638 FDX2 CFAP61 CATSPERD SMYD3 MTCP1 GASK1A CLSTN1 CEP120 NEMP1
ELAVL1 UBXN4 MED17 BBS1 FANCA BBS7 ATP7A GABARAPL2 PRMT2 UCHL1 PHACTR2 KCTD9 ENO3 CHUK IBTK BRIX1 ZMYM5 C1orf105 C22orf46P NDUFA5 PRR13 C19orf25 SERPINB2 H1-0 LANCL2
VPS54 TRIM29 STK39 ZFP91-CNTF NGDN C20orf141 CROCC2 HARS1 DDX3X TEX13D DHRS7B WFDC2 ETF1 HNMT BAMBI PHAX DET1 PHTF1 NKX6-1 PACS2 C8orf33 DNAJC25-GNG10 ZBTB22 NDUFAF6 LIN52
PER3 ZBTB21 LRRC31 CDH11 MARCKSL1 TRIM41 GABPA MDGA2 PPP1R15B GPRC5C MXRA5 NANOS3 PSMB7 ZBTB47 PTCD1 TPST2 NFKBIB RBM7 YTHDC1 KIAA1549 DISP2 SUSD4 MAN2A2 VWF RAG2
DPH2 NOP56 AURKC PLEKHG2 NOB1 HDHD3 ZNF346 TYROBP WARS2 PHF2 FLACC1 ZNF529 SOWAHD DENND6B TP53BP2 CDC45 CCDC50 ST3GAL6 PPOX SLC34A2 RPF2 HTR1A NLRC5 BPTF CDC40
MRPS18C VMA22 C9 NDRG4 AVL9 KCNMA1 VEZT FIGNL1 DCAF16 GDF11 CDK20 KRABD5 QPCT EEF2KMT IPO7 C16orf86 PCDH1 DOCK1 BAG6 SNX19 TMEM41A IER2 WFDC3 FNBP4 HPSE
WDR53 MAPRE1 FPR1 TINF2 GABBR2 SLC26A6 CLDN1 KCTD16 MTERF3 TMCO6 RAP2B PRDX5 COMT FCGR1BP BANK1 MTX2 C19orf38 APOBEC3B PPP1CB PRSS56 LSM12 ENPP3 SEC14L1 GRIP1 PRSS8
LMAN2L H3-3A ICA1 CDC42EP2 VWCE GRIFIN SEMA6A LEKR1 DRG1 CLTCL1 ARB2A MDC1 FRMD4B SLC25A47 FAAH RAB11FIP4 SRI CEP170B GNG13 PRKAG1 SYNE4 SPINDOC TRABD PPP4R3A EIF2AK1
PPIP5K2 SMAD3 LGR6 ROCK2 NME9 SUN3 HFE TMT1A LYPD2 C2orf76 RGS7BP EXOSC7 TBCCD1 RAB34 AP1AR WWC2 PAGE5 PLEKHM2 CLN3 NRG2 ZBED3 TAS1R3 SPATS2 RAB10 DDX41
TXNL4B ADCY7 ZSWIM2 TAB3 CACNG2 TSPYL2 PSMG4 SEMA4A COASY REPS1 GPD1 MRPS34 CITED2 MARCHF10 MOGAT3 HOXB6 GGA3 CTDSP1 RPL26 ACIN1 PABIR1 ACAD9 CFAP184 INTS2 KCND2
ZNF117 CNIH4 GRHL3 PIGX SH2B3 DERA XRCC1 ATAD2 DAD1 SLC25A27 PROKR1 RPRD1A SLC12A5 ETFRF1 TFPT AP3M2 ZNF888 SRR IRF7 CHST7 CAP2 CFAP70 ERCC6 ELOB CEP152
ARK2C CBX4 INPP5E SULT1E1 SNRNP35 COL27A1 BTBD8 ABHD16A MZT2B ZNF701 ANAPC7 C3orf70 SMAD7 AR SYT2 LY6D ZNF223 ARL6IP1 EGR2 EFNA4 BAG3 PICALM CDH17 ANGPTL6 ISL1
LEFTY2 GMPR2 EBNA1BP2 MRPL54 ESF1 RBM3 FADS1 USP27X MYL4 DEMA1 CD200 GRM6 MYO5A ADM GID4 DUT EHHADH FBXO34 ITGB5 AATF ZNF207 TBC1D23 DLG5 SNX5 ZNF780B
DDX19A PIBF1 HOXC10 TAF11 RDH5 ATXN2L GGT1 GPATCH11 SAMD10 RFX6 P3H2 AKAP17A UTS2 BBS10 ERVK3-1 TMEM132E ANO3 NUP85 SRP14 HOOK3 USP48 APOO TBX10 MAP3K6 CLTB
STX6 VPS26C TRAPPC9 TADA2B STT3A FTL DGKE MGAM2 PTPN12 ZSWIM7 PEA15 HINFP THRB CCNG1 RGPD2 ERN2 RAB40C RNASEK COL19A1 CPSF1 RPS7 AGTR1 TSPAN15 RPL15 KNOP1
ZNF763 LAMB1 TNS4 VCPIP1 ST8SIA3 TIMM44 GALNT9 CABIN1 DYNLRB2 ZGPAT CTDNEP1 CABP1 TLR3 SMIM29 CA4 BCAS4 ITGB2 HPF1 CCDC51 TTPA DDX60 PIAS4 DAPK2 NES LYAR
LEMD2 SLC30A7 RAD50 LTB4R2 CCDC9 PIGC ZFP37 PEAK1 APOF TMCO1 PTRHD1 MIS12 PPP5C MAPKBP1 LRIG3 RAI1 BICD1 RBM27 FPGS MRPL48 DPEP2 STON2 RELL1 FYTTD1 TLR1
MRPL1 NFRKB RPAIN PSMD13 ANK1 DCAF7 CCR5 SFTPD ILDR1 RAB20 PPM1D TTLL9 QRSL1 ZNF16 GRK3 CABLES1 ZSCAN5A SLC25A34 FAM124A GRB7 LILRB3 NXT1 CD74 JADE2 ASIC1
NSL1 LEO1 TCERG1 CD83 DNAJB2 RPP40 FAR2 KCMF1 EFCC1 CCNG2 TRNAU1AP ATAD3B CPAMD8 TFDP2 PBX2 CD68 EIF4A3 GTF2H4 MXI1 PREPL PSIP1 TTC1 GTF2F2 FIRRM PDGFRL
ZHX3 TMX4 NCAPD3 PGRMC2 ELMOD2 CDC42BPA SH3PXD2A ZMAT1 FAM161A EIF2B1 USP5 KASH5 PAM ORMDL1 SETD9 LRTOMT STOML2 XPC C14orf132 SEC62 CRYBG2 ATP2C2 RCAN2 MAN2C1 CDK3
RSPH14 ID1 KLHL26 FARSA ZNF507 SYNPR TMEM108 FGF21 IFT20 S100A2 SLC5A3 ITPA FAM114A2 TCF19 GSTZ1 ZNF264 H6PD BATF2 AJUBA GTF3C3 SPRTN PDK4 MVB12A NUMBL GSC
PCSK2 TMPRSS12 WBP2NL ZNF564 CEPT1 PDSS1 RARS2 MIOS PTPRF PRSS41 FGF19 AQP3 CAMK1 NUDC CAPN2 RBM45 NOS1 SACK1D SHMT1 RALGAPB CPSF7 DUXB ERFE STPG2 MRC2
TNNT1 CARNMT1 KLHL17 RNF115 PTTG1 ODAD4 DAP DNAJC18 NXPH4 MAPK1IP1L FPR2 PLK4 SIRPB1 LRRC42 SHF POLR2M GGT7 TXLNA SLC22A8 MTG2 RXYLT1 RAB3IL1 UFSP2 IL10RA OTUD5
JPT1 ARAP2 BAG1 FBP1 RPS6KA5 C17orf113 CNIH3 TMEM54 ASF1B AARS2 NRBP2 ABCC5 SAMSN1 LRRC58 RAD23B HENMT1 LARP4 KDM4D FARS2 EIF4B WWC3 P2RY6 GPR135 URB2 LTA4H
IKZF1 PNPO CCDC39 SIRT3 ZNF395 WDR83 FAM182B GNB4 SGPL1 RIPOR1 GTF2F1 SF3A1 IL12A BIK GRPR RPS10-NUDT3 CPNE2 BDNF SPC25 LIMD2 JPT2 ZSWIM8 EXO5 PIP4P1 TMEM141
FBXO17 JUP ISM1 FIS1 NUP37 CACTIN PLPP5 FASTKD2 USH1G SYPL2 TCEAL1 CRIPAK ENTPD1 FAM131C MYPOP PLEKHA1 ASCL1 BRD9 PLEKHB1 NAB2 ELFN2 PLCL2 INPP5D CCNQ NRP1
RNF32 UBL4A P4HB OBSCN OR10A5 ZNF790 ADAMDEC1 IGSF9 POC1A LRIT1 ZDHHC3 TAOK1 FAM76B ZNF146 DUS2 STAMBP MRPL58 RDH14 CXCL8 PIK3R5 CNGA1 CSTB CRTAP MBTPS2 TRMO
TMEM200B ELK4 LDLRAP1 PRPF6 CELA2A CYP2A7 PCYOX1 OSTM1 ADGRE1 KIF1C TMEM33 ZSWIM4 CCN5 HS6ST1 OSGEP RHOT1 TMEM121B FAT2 WDR4 DYNLT2 FBXO27 PNKD NAE1 CXorf66 SCLY
GGCX ACTR6 PARD3B FBXO5 ARHGAP23 NEK3 AXDND1 ARL2-SNX15 GYS1 LRRC8C CRPPA SLC22A15 UBR1 NPHP3 NEDD4L BUD31 SDE2 FCRLA MTBP CNR1 NHLRC1 UQCRB ELP3 RAB44 POLD3
FAM53C LIAT1 CWF19L1 PAK4 GTPBP1 DENND11 NEK11 DRD1 ADAP1 TRAF2 HSPA1B AKIRIN1 CLCF1 TRMT13 CYBC1 ZFHX2 SAMD15 MPPE1 TOR1AIP1 KCNH5 MGAT3 EPSTI1 ZNF687 FXYD5 COMMD3-BMI1
ZSCAN26 MAP4K1 CHMP3 CDK17 PAN2 EDNRA PARVG SH2D4A CTNNA2 FOXH1 SGO1 DDX23 MIPOL1 C19orf53 ASGR1 TMEM52 YEATS2 KIF6 EHD3 GPER1 CINP MAP1S RPL23 CHST8 DUSP8
DLEU7 GUF1 OGFRL1 LYSMD2 ARHGAP4 PRKAB2 ZNF552 NPPB TMEM70 MIS18A MAST2 MUS81 SEPTIN12 TXLNB SCML2 HS1BP3 ANKRD11 UFSP1 ZNF696 ZCCHC9 TSPAN33 MCF2L C11orf24 EBAG9 DCUN1D5
FXR1 DKC1 KLHDC8A LRFN5 TMEM131 FAM91A1 EMP2 NMNAT1 E2F4 PCLO RRBP1 RHOBTB2 FAM13A CALHM2 TMC7 AMPD2 GUK1 LRRC8D CMPK1 ZNF488 TROAP CNTN2 CYP20A1 SMNDC1 IFNA1
LAIR2 RTRAF C14orf180 PTGR1 ZNF558 OGT CDYL CCSER2 HOGA1 CORO1A FAM53B SV2B SPATA1 SERPINB8 WDR54 PPRC1 KLRC4-KLRK1 RNF186 KCTD21 ADAMTS17 NXPE3 FEN1 PACRGL ADAM19 SMIM30
BRAT1 IRX5 PLPP4 FAM3D PECAM1 CST3 SGK3 THUMPD1 NAV2 RRP12 PLXNB1 CPNE8 SRGAP2B SGK1 ACER2 PLIN2 UBN1 NKX2-6 IRF1 UROD SLC1A5 SLC20A2 MID2 TNKS DCP1B
SERP1 ADAR CGB7 VAT1 PPIE RPF1 MUCL1 NKG7 PDIA3 TTLL1 TRPC3 NPHP4 BRCA2 WDR37 PLAUR SFN NEO1 ESR1 ST7 RBBP8 IL1A ATP6V1G2-DDX39B ERF FAM219B TNFRSF10C
TSPYL1 SLC71A3P ANKRD22 GNB5 COTL1 ORC1 RANBP10 CFLAR SLC41A2 PAIP2 TIMP2 H3C1 CYBB WDR12 FDXACB1 SLC30A9 RNF216 SLC25A20 SPATS1 TSPAN32 CDIN1 ACY1 FKBP7 KLC1 ZSCAN10
CLIP2 JARID2 NEUROG1 ARPC1B CAPZB CPEB3 CCER2 GPATCH2L ANKRD35 ARID3A RAD51D BRD3 ARPC3 TSPAN3 RAPGEF6 ETNPPL SUPV3L1 CCDC42 MEX3D PSME4 WDR11 UTP14A ABCA7 SF3A3 SLC30A8
GOLM1 CPLANE2 FBXO15 ZNF706 MIA2 NIP7 RIOX2 MITF FGD4 ANKEF1 PRTG TMED9 NOD2 PJA1 TTC22 ADAMTS9 TRIM32 TNKS2 TGFBR2 NDE1 ARHGAP9 SAMM50 CCDC124 DNAJC25 EEF2
CXCR3 POLK ZNF491 LOC645967 ZBTB35 APP ZBED4 SCFD1 MS4A4E YWHAG CIRBP MDP1 SLAMF8 TRAM2 ZNF593 VAMP8 ABCC4 MTMR2 URB1 DOCK7 USPL1 CRX ZNF451 RHPN2 INPP1
IFNAR2 RGS14 FOLR1 TRAV40 ACADSB TRIP6 KIF16B RAC1 ICE1 PSMC3IP RAB17 LHX9 TMEM63C ABTB1 FAM20C VSTM4 SELENOH ABCC1 RPS5 PCK2 HIRA CALM1 LRRC43 RPS10 KTN1
ZCCHC10 ADIPOR1 NEFM GRM8 NAPEPLD RNF126 PFDN6 FERMT2 TGFBR3 C2orf72 BLTP3B GNL2 PACSIN1 GSTO1 SLC29A2 FCRLB GALNT10 LRP4 POLR1D GDA OPA1 DNM1 PGAM5 CKAP2 DNAH10OS
RNF114 GRAMD2B INSYN2A PUS7L KIFC1 DEPDC4 TERF2IP SF1 ACSS1 IL17D PLAC8 TENT4B GSTO2 DSTN MCMBP RDH13 LAIR1 CSHL1 NRSN2 AMIGO2 OSTC GPC1 CNTNAP5 RAB5IF LRCH1
ADGRG6 ACSS3 TCAP LSG1 C7orf57 KCTD10 CHSY1 NDUFB5 RCBTB2 KRTAP2-4 CRELD2 SNX16 DUSP18 GBP5 CLIC5 DNER ANKRD30B PNMA2 NBEAL1 NFE2L2 DPYD SPOPL MYBL2 AMH UBR5
SAP30BP MYSM1 P2RX6 ITGB1BP2 COX6B1 FBXO8 ATOH8 C14orf119 ZNF860 ID3 BRF1 ZNF202 ARID5A XPO7 ARL5A ZNF672 POPDC1 NECTIN3 SMPD2 ATP9B ZBED1 LRRC41 FGFBP2 TIMD4 PNMA3
GLS2 PIP5KL1 FKBP4 PROSER3 UBE2E1 LYST TTC32 PCBD1 TOP2B NDUFAF7 CERS5 PRC1 FABP3 PTEN DR1 MYG1 PSMD4 SPATA4 C17orf58 SMC1B GRAMD1A EED DYNC1I2 MAPT C1QTNF1
DRAP1 CCDC88B IGFBP7 SUN2 SLC25A36 EYA1 THAP1 CEP128 XRRA1 KMT2D PROS1 DDOST EML4 PLEKHA6 RAB3GAP2 COX18 CNP SULT4A1 SLC16A14 MDM2 COXFA4 EME1 SMIM31 NHLRC4 NCOA5
LYZ NDUFAF5 RMP64 CLDND1 HSPA8 RAD51B SNX3 UBA52 C7orf25 DOC2A ZNF273 STX12 RBAK-RBAKDN PRPSAP1 PTCH2 NIBAN3 GOLGB1 TERF1 KDSR DFFB OSBPL6 RBM19 CRIPT NYAP2 ACTG1
ZNF432 POU2AF1 SLC6A8 LIN7C SLC4A4 NTSR1 LRRK1 COL13A1 PLPPR5 H2BC26 PCED1B LYPD6B PHF8 TREX1 MYEOV DMGDH ACD RBM15 UGT8 UNC13A ATP5PO NUDT2 FEM1C PSMC6 KRT15
PHLPP2 BHLHE41 TMOD3 ZNF174 IFI30 ATG13 PRF1 FAM32A CARS1 WWP1 LPIN2 EEPD1 STK10 NKD2 MTHFD2L MRPL38 CPPED1 MFN1 CYSTM1 FAM167A MISO1 NXPE4 TYW3 ERVMER34-1 GTF3C1
CPAP KPNA1 TKFC PEMT CHST13 PRCC ARHGEF12 CAMK4 NOL9 PML PIK3IP1 TRAJ11 OSR2 VPS26A MTRF1L MARVELD2 ZNF845 ADPRHL1 ANKUB1 TMEM43 PJVK CTDSPL SLC43A1 CLEC1A ZNF33A
MTMR7 BTC ATP1B2 NUDT6 PPP1R13B C1orf174 RBM17 SLC25A48 RMI1 THTPA CECR2 TBC1D9 TP53 PIGP TLCD4-RWDD3 GRAMD2A CHIC2 ATP6V1C1 ZNF316 MLLT3 TMEM184A HIGD1A DNAJC6 SLC33A2 GUSB
BAHD1 PPP2CA STIM1 ZNF543 SIX1 PRPF4 EDC3 CTSL FAM120C TNF KIAA0753 TMEM65 FBXO48 FCHSD2 ZFYVE21 SNRPA1 PIGN R3HDM4 MAP2K7 CDK2 SIKE1 TRIM71 GNB2 TEX38 ARHGEF10
IGFL4 IFT46 FOXJ2 PNPLA5 TPO AGPS ALDH1L2 ZNF37A ZNF830 EXOC6 TMEM50B TRIM28 LCNL1 OLFM1 COMMD8 ATAD2B GOLGA5 ADK ZBED8L FEV SEPHS1 AHSA1 LHPP LBR DNAJC19
PSRC1 ZFP90 DHDH GPATCH2 SARS2 MGAT5 SSPN NALF2 RANGAP1 RFPL3 C5 ANKRD37 OTUD7A SLC2A14 RRP8 SLC25A11 DNAL4 SUFU ADSL DNAJC27 IRAK3 IDUA SLC35F4 ZNF622 TUBD1
NCOA6 GAR1 SLC25A35 MMUT FKBP9 ATP6V1B2 ZFTRAF1 SELENOS ZMAT4 ID4 KANTR ZNF57 FRMD1 MED9 RHBDL3 SERTM1 CLGN THAP3 EIF3E CCNP CYP1B1 PIP4P2 SYNGR2 RNF6 PLEKHA5
S100A4 PIGW SMIM1 KCNH8 NPNT HS3ST2 PEX10 HPS4 HCAR1 SNAPC2 CKS1B SRSF8 NEDD8-MDP1 PKD1 FGD5 MARK4 MSANTD3 ITGA10 PWP1 SHPK TBC1D16 LARP6 CTRL GTF3C5 KIDINS220
LAMP1 SLC27A3 EFNA1 SLCO5A1 HIF1AN COL14A1 SPATC1L EIF2B5 RACK1 RNF39 RAB3C ZNF417 AIMP2 MT-CO2 FBXO24 C6orf132 MALL MAPKAP1 EPHB6 CDK14 TRIB2 TCTN2 GPRIN2 CNST SDC2
MBD3 MEGF10 MGAT4A PNPT1 H2AC14 IREB2 SURF2 KATNIP ZBTB32 ZNF100 GTSE1 MRTFB FSCN2 CENPS PHRF1 PLBD2 MAP3K7CL IL23A NIPAL2 HPCAL1 DNAJC9 SLC9A1 LTF FAM120B CLPTM1L
TMEM145 EDEM3 SLC4A11 EFNA3 GPR141 ZBTB5 SBDS VPS37D POLR2J HOXB2 CCDC59 SLC39A5 PARD6B MTHFSD ZNF521 SLC45A4 IKBKG SEPTIN7 SLC60A1 MTG1 SIL1 KANSL1L TSPAN8 PTPN22 PARP12
DUSP28 PRRT1 OPRM1 LARP4B NEURL2 TRGV5 DNAJC14 SPOCD1 NECAP1 MREG GPR34 PAK6 LRRFIP2 MEGF8 TMEM107 ZNF501 KRTAP5-5 MET CST2 FAF1 AVPR1A RAB35 TYW5 TEF TRIB3
CNTRL NDUFA3 H2BC21 ARC SLC25A46 CLCN5 ARHGAP32 LCAT EAF2 MSL3 PIP5K1A DPCD ADGRF4 HACD4 ZNF229 TP53INP2 CCSER1 GCGR SSH3 CYC1 WDR44 DDX11 AMER3 ETV5 STARD8
ATP6V0E1 VIPAS39 MTX3 HDAC11 PEX12 MVP NTN5 COLEC10 DICER1 VWA5B2 VEGFA ZNF300 CAPN1 ZCWPW1 IMPDH2 CCDC85B MYO1G MRPL33 VWA3B TUFT1 ERLIN1 LGALS1 GCLM GSTCD BSN
PROX1 GDE1 STARD6 DCLRE1A NR2E3 UBE2H POT1 FER1L6 MAEL ZMYND19 ZNF284 C5orf47 KRI1 PRDX6 ESS2 IQCC PSORS1C1 TOR4A CCL5 CABCOCO1 CCDC184 VNN3P USP46 THOC5 WDR24
CDON SYTL3 H2AC18 ZNF536 DHX16 HMSD GBA2 TIPIN AKTIP HERC5 NME2 USP41P KCNIP4 CD81 PRSS12 FBXO7 TTLL13 SSRP1 OXSM GHDC FRAT2 HNRNPM PDCD6IP ATP2C1 VPS28
RET ZMYND8 ATRNL1 RIBC2 HAUS5 RAB3D METTL9 SLC35C1 TEFM ARFGEF2 ACOX1 SIAH2 AVPI1 CTSF ATG12 IMPA2 LAMA4 QPRT TGFBI GPN1 IDH1 HMGN4 IER5L ALDH18A1 MARCHF1
CCDC91 PCDHGA9 ZWINT TCF7 RWDD4 COPS8 DIRAS3 ITFG1 XPO5 TPGS1 TRPV1 TMEM170A MAP2K4 MGAT5B CNTNAP2 JSRP1 ATG14 USP4 SLC6A9 SETD6 CNOT7 TYW1 PPP6C IKBKB UBE2V2
GMCL1 GRK4 PCID2 APOBR SPSB2 ZNF670-ZNF695 MAFB FBXO16 LANCL1 SUPT16H AARD TEX52 KREMEN1 CTXN2 CILP2 RALY GCNT1 SIGLEC8 IRGM FUNDC2 HSH2D SNAPC5 PLA2G4D EMC6 ANKHD1
SIRT1 ZC3H12A RNF44 AAMDC RHEB GGACT CALB2 S100A12 KIF23 BIRC2 ZNF140 METTL14 TCP11L1 SUMF1 MMP15 TMEM114 SMC5 FAM178B CNNM3 LRRC1 ATG10 SCUBE2 WASHC2C PNRC2 SAFB
STIMATE-MUSTN1 ATP2A3 DPM1 NPAS2 APOC1 CXCL12 TMEM231 KLHL12 RBL1 MAN1A2 CTDSP2 GNG10 RNF31 ALG8 TRPV6 CD22 TRPV4 ERCC6L2 SNORC C19orf67 ZNF525 PRPF40B PRR23B NBPF12 GLI4
ACP2 BAP18 PRPF38B SLC4A2 NPY1R CYREN CIC C12orf42 KLHL11 ACAT1 ERCC3 FAM110C STEAP3 SPNS3 DRC7 SNRPF OR6J1 ARHGAP10 PNP KLHL2 PARG GOLGA3 TPP1 SIGLEC9 TP53TG5
HIVEP3 CRTAM TIGD2 FEM1A ATP1A1 FHIT MITD1 FGF13 ARHGEF37 NOP10 DAAM1 MANEA GRK7 GLT8D2 TOP6BL NUDCD2 ZNF526 CDK11A CCNA2 ZNF841 THEMIS2 GATB RNF145 LAMTOR4 CABLES2
YTHDF2 CST4 MYO1D PEX3 PLG NGEF MIF4GD CFL2 ADA HLX RASSF4 SLC48A1 HOXB3 PDXDC1 TMEM11 ZRSR2P1 NIT2 DST HPRT1 COQ3 IL20RA ZNF764 EGFL7 RPL9 VWA2
TMEM230 KRTAP10-10 TPSG1 TTC27 SAMD3 AHCYL2 FCHO1 KLHL8 STEAP2 DPYSL3 RCBTB1 MSANTD2 DOK7 MYEF2 PIK3R1 BLVRA ARHGAP15 PILRA KDM5A ASF1A HTD2 ASPHD1 RNF111 KCNK3 HNRNPA3
IL10 C11orf42 ELAC2 DNAJB12 NARS2 DDX21 IL15 HCAR2 LSM10 GCFC2 EFCAB6 CATSPERG TIMM17B CMTR2 NUFIP1 NTN1 SLC25A28 LECT2 DENND5A PRNT LCN9 PCSK1 GPN2 SMARCA4 PCNX1
CERS2 IGHG1 ZDHHC9 TEKT5 LOXL3 SERINC2 UNC5A SLC39A14 MAPK11 GSTK1 ABCC11 PTGES3 KATNAL1 NME6 PAPPA2 PCED1A GPR139 RPL5 DPY30 PPIL3 RHEX WDR26 INAFM1 IRX2 MOSPD2
EVA1C APPBP2 MEST TENT5C PHF21B VPS33B ELAVL2 SLC67A2 CEP57 IL6 DPEP2NB PRKCG NAMPT MED25 GRAMD1B SET SNX29 UVSSA STK40 UBE2L5 SHISA4 LY6E CENPS-CORT TBC1D2B MORN1
DXO RBM48 POM121 STIMATE GCK SCN4B TTC39C TIMM10 DCTPP1 RPLP1 AGRN TSPAN14 MAP3K2 NDUFAF2 ALDH5A1 MANSC1 RIC8A LSM8 SOCS6 RPS21 ACBD4 WDR62 PSENEN AURKAIP1 FGL1
PDE4C ASB1 EID2B UTS2B MYOG KIF26B MAPRE3 EBLN1 PPP1R26 CPB2 RUNDC1 DOK4 POMGNT1 RAD9A BHLHE23 IL2RB RBM47 FXYD6 FRS2 ANKRD40 BRD3OS ACAP2 MIEF1 CIB4 TVP23A
SOBP IGLV11-55 NT5C NIPSNAP2 PARP8 LYPD3 CRYGS PKN2 TTC23 CNTN4 HARBI1 PATL2 RNASEK-C17orf49 TNFSF14 MROH8 KYAT3 RPGRIP1L HCLS1 LHFPL5 KANK1 CD163L1 SDHAF3 TESMIN DHRS4 RDH10
VNN1 CPSF4 NSD2 C6orf89 PRR5L GNG2 MARCHF4 CDKN1C C3orf80 MGLL FBXO9 SLC25A45 ZRANB2 ZBTB34 TUSC3 ZNF516 NFE2L3 GRIA2 CDT1 LOC441493 CDRT4 NDUFA7 TASL USP15 VDAC3
TADA3 EPB41L4B GATA4 MEF2B CENPL RPL37 RRM2B FLII KIAA1755 SLC2A3 MPC2 CDH18 HM13 FFAR2 MDN1 CD33 GAPVD1 SPIDR DGKH LRRC47 AQP5 IMPDH1 KIAA1191 PDE11A BTN3A3
NDUFS1 MYCBP B4GALNT2 FANCC NLRC4 BRD7 GLMN CRACD ALG9 REDIC1 ACSL4 SEZ6L ZBTB14 RNF152 ARPC5 PPP1R12C TCOF1 KCTD14 TRPM8 LPCAT2 LPCAT1 YIPF7 GFPT2 RTL5 UBTF
C3AR1 LRPAP1 RAB14 TAF1D ATL1 TMC1 SLC7A11 PRICKLE4 PRDM11 BOD1 SLC16A10 FSAF1 ADGRF3 TIPE1 EGR3 GPS2 RTN4 HDHD5 EGFLAM C1orf50 NIPAL3 POFUT1 HK1 JAM2 INIP
OSGIN2 PER2 ROBO3 MS4A14 NPRL2 HHEX PIWIL1 SIPA1 TBR1 TRNT1 SBF2 BLOC1S1 ZSCAN30 TRAJ25 TSPAN12 QRICH2 GLOD4 ZNF791 MKS1 DPY19L3 SNTG1 EMP3 CAT CCT6B USP1
RUNDC3B MAPK7 HSD17B6 ARRDC3 DMAC2 ACAA2 CAMSAP1 EXOC1 PAG1 H2BC15 STAP2 FLT3LG PPP2R3C FAM168B OR51L1 HOXB8 TC2N TMEM120B ZNF354C PSMA7 RSL24D1 DUSP6 QDPR PKP2 GSN
CKS2 CCPG1 NOS3 ZBTB18 NLGN2 ANO6 ZFTA GPRC5B LDB3 CD3D MED1 LPGAT1 APOBEC3D OXGR1 SPINT2 DCTN3 GLIS2 LCN8 KRABD2 CSTPP1 SERTAD1 IL21R CYP11A1 HPCA IRF4
MT1X ANKRD13B CDCA8 RHBG MPV17L2 SPR ACTN1 MASTL EP400P1 CHD7 SANBR ATP5MG MT-ND6 PLXDC1 TIMELESS ASPH IGF1R JCHAIN AP1M2 PDXK FANCG LPAR5 ITGB1BP1 OCRL ATP6V0B
SHOX SHFL ANKRD26 RAD51 ITPRIP MS4A7 SPATA6 BZW1 RPL21 LTAP1 MYOM1 ZCCHC4 PAX2 CFAP47 ATF7IP CBX1 ZNF609 DPP3 TOP3A LOC102724594 TIPRL HSBP1 RPL4 MSX2 GUCA2B
STX7 FBXO2 TMEM191B XPA CHLSN FBL HYLS1 TSEN15 DUSP2 EAPP EOLA1 NMB FUOM APBB1IP IGSF9B CDK2AP2 CEP104 PRDM14 CDH3 TGFA CENPX HOXA5 SAMD11 UBR4 GAD2
PRRC1 EPS8L1 HAAO PDLIM7 NXPE2 METTL5 NELFE GDF9 RBM18 TNNI3 LSM14A PSTPIP1 FAM163B PREX1 PFN1 KCNV1 ZNF607 SWT1 IL13RA1 POLR3H RB1 RGCC PURB DNAAF8 RAN
MPP2 ABT1 ENDOG SECISBP2 MAST4 RPS12 CXCR2 CTHRC1 ERP29 FNDC3B TBC1D4 PAK1IP1 PALM3 ITCH ZER1 GDF5 TSLIG3C C18orf54 SMPD3 ATP6V0D2 PRSS57 CNPY1 KMT2C LRCH3 FAM86B1
SFXN1 SRSF2 NR3C1 EFHB IMP3 RGS3 CAVIN3 RNF185 ATP13A3 PIK3R3 CST1 RPS29 ZNF639 RHBDF1 EFR3B CNTLN ATXN7 STRA6 DENR STARD7 TMEM69 FAM86C1P TMEM95 CRKL SHTN1
MME DAXX RAD54L PPP1R36 KRT17 ZNF587B NEUROG2 RAB22A CLUH PTK2 PTCD3 LFNG DEXI RNF214 IL16 SGCZ ZC2HC1A MFSD6 ANKRD46 RNF121 CHCHD1 TOE1 ATP5F1E FBF1 NAPA
DBT BSCL2 CREB3 SMURF1 FAM50B LPIN3 PDIA4 ALAD POLR3B XDH SPOCK3 CBY2 PACRG RABGAP1 OTX1 TMEM255B ZDHHC5 ZNF43 ENTPD2 RFPL2 CORO7-PAM16 SHLD3 MYO9B DBP TRBV20OR9-2
PI4KB GPR150 MCTP1 PSCA EIF1AD ZNF91 SDR39U1 CDK8 CDH16 TBX3 BEX3 RCOR1 MRPS12 ZFYVE19 SUDS3 CDC42SE2 MAP3K15 PRRT3 SH3BP5L IGHV1-58 WWTR1 TET1 SHC1 UQCC3 MSLNL
BORCS8 ACOT9 PPM1L ABL1 RAMP2 CACNA1E TLE3 CLDN3 RASA1 CDCA7 IDNK MINDY2 S100PBP SNRPD3 RCN2 PRDX4 MRPL41 LPIN1 IKZF2 CEACAM4 EZR DPYSL2 ZNF480 ME2 TFAP2D
EXD3 PPP3CB TTC39B KLHL23 MRPL52 C3orf86P CHAD RBM12B HMOX2 CFAP119 COG5 FTO HDGF BKGD TTYH1 IFT74 FUT4 ISOC1 PDGFRA KMT5C KIF3A RSF1 RTEL1 C22orf39 UCK2
NDUFB2 MEGF9 C20orf204 AANAT ADAMTS2 LINGO1 LIN28B RPS20 F8 GSAP CCNT1 SLC35E4 CDR2 RPGR TRAK1 MDFIC ASTN2 METTL27 LMNB2 ANKMY1 PHF20 PLEC GNL3 ZNF24 BICDL2
UBXN6 MRPL34 TMEM74 NUDT9 UBE2Q2 CBR3 LYPLAL1 PICK1 PIAS1 BMP7 TYK2 CASP6 DMXL2 ZNF165 BICD2 DTWD1 TIPARP JMJD7 GLYATL2 SLC22A5 UBA7 PIKFYVE POLR2L PHAF1 EPOR
INTS7 TNPO1 KIF13B RBSN ACVR1 ELP5 EIF3K UBE2V1 NOA1 PCSK6 ENTPD4 MAP1B ZNF71 NPLOC4 FAM162A KDM4A XPNPEP2 ZC3H3 ARAP1 STXBP5 RAB11FIP5 VWA5A PRRC2C ZDHHC23 COMMD3
STPG1 NOL4L TMEM39B TMEM245 SERPINB13 PNKP RHOF OR2T12 TRIM16 CHML MTR ZNF93 CDC25C FN3KRP C8orf88 TMEM120A PHYHIPL USP18 DPY19L2 YARS1 MUC6 CD8A UBE2E3 PELI2 SHOC1
HMGXB4 FLOT1 LRRC37B PPP5D1P WASL IGHD ANAPC1 UHRF1 SYCE1L GOT2 PAGE3 TRPC1 TPCN2 CTNNB1 BABAM1 RUSC2 CTSA EIF4H KCNK2 PRDM4 RSAD2 TMEM138 SLC16A13 CELF5 ADGRV1
KMT2A GPHN EPDR1 ARFIP1 SLC4A8 LRATD1 SERPINB9 SRGAP3 ERMARD DENND2A FAM110D ADAM28 CFAP276 WNT9B BIN1 ZNF600 PABPC4 VEPH1 SLC27A6 MAPK9 MLLT6 ETV6 AQR CCDC57 ATP5PF
FBXO46 EXOC3L4 THY1 TRAV36DV7 RAP1GDS1 COA4 NUSAP1 ADCY10 ARHGAP17 CAP1 SNX11 PLPP7 ANKRD16 WDR5B HIBCH HINT2 TAF2 CPVL HMX3 AKAP13 ZNF586 NFYA FBXO31 HRK ANKRD7
CCDC177 LSM1 PSMB1 ZNF217 NEDD1 SHB SERHL2 CBFA2T2 ACTB C1RL AGPAT3 ZNF322 C11orf91 GSTM4 NDUFB9 ACBD5 TTLL12 IFRD1 PLVAP SAG ARL15 ANK2 CSF2RA CHRNA9 NLGN4X
SULF1 IGF2BP3 RNF207 CD53 BOLL GOT1 MMAA NUCB2 PATZ1 CACNA1A SMYD5 INTS15 LMTK1 CDKL3 JAGN1 BICDL1 TUBG1 GTPBP2 MYO7B SAP30 FCAR ATAD3A PSMD11 CES2 CTNNA3
VPS11 SLC43A3 CCAR2 SPTSSB LTBP4 KITLG RASSF1 NSMCE1 HAP1 SPIB FBXO28 ACBD3 RUNDC3A VASH2 YRDC HERC6 ROGDI TMEM135 MAPK6 CTR9 COL8A1 MPHOSPH9 ACHE CDC20 PSMD7
ZC3H14 SMAP1 ZNF180 RNF215 PKMYT1 ZNF257 REPIN1 FAH KIF4B ABHD14A G0S2 FOXP2 CIB1 ANG CNN2 PHB2 CLNS1A TSHZ1 PTP4A3 GALNT4 C8orf58 PPM1H BANF2 ZDHHC18 C1QBP
ITGA9 TMEM203 ZBTB42 METAP1 INHBB C2CD4D SEC11C HHLA2 CRLS1 ADGRE5 SIPA1L3 PSME2 PHF5A VPS53 BTAF1 ZNFX1 HRCT1 DRC1 ZNF551 AKAP1 PTPRO SLC17A5 ZNF843 MTFR1L PRR25
MTRES1 EPB41L1 JAK2 SNX15 GRIN3B FAM222A NUDT17 ARAP3 GARRE1 ADAMTS20 GPR18 KRTAP5-11 TMEM219 SART3 TUBGCP2 LOC102724159 TAX1BP3 ZMAT3 SEC23B SLC46A1 TST NEU1 C5AR1 C2CD5 MPHOSPH10
PEDS1-UBE2V1 CHST10 RBM33 COA1 PTTG1IP NRGN PLAT SFXN3 GPR87 CCDC85A TRIB1 MIDN CA2 RGS12 PLCB2 RPN2 NBPF1 TPRN FUCA1 SOX7 ELAPOR1 ENKUR C11orf65 SLC17A3 PDIK1L
AIM2 GRINA HMGN1 GATM DCDC2 SPEG UIMC1 ZRSR2 MSC CACNA1G MAMDC4 TEX261 FAM237A CLEC2B PSMC3 TMEM38B F2R TEAD4 ARHGAP6 RPL26L1 AGAP3 STK11IP SOX14 SUB1 PPDPF
METTL18 OR10A6 MCM4 WDR36 MB HGS MGAT2 DDX3Y RNF227 SARS1 MPPED2 FHOD1 KCNF1 NKX2-5 LMLN RBM24 DHRS1 PRMT9 RADIL STAU1 ZNF232 KLF13 C19orf44 RBL2 NKAIN2
